# L2 larval development variant

Organism: Caenorhabditis elegans
Source: WormBase phenotype annotations

Variations in the progression of the second larval stage compared to control.

Genes whose perturbation gives this phenotype (1):
- daf-2 (Insulin-like receptor subunit beta;Protein kinase domain-containing protein;receptor protein-tyrosine kinase): (allele) WBPaper00037649

Further genes annotated to more specific terms (27):
xbp-1 kin-3 pek-1 let-60 cel-1 sma-8 let-765 let-767 let-398 let-92 emb-1 mtm-1 vha-5 acn-1 eri-1 let-653 ire-1 mdt-17 pan-1 let-661 ddb-1 cid-1 ceh-6 cki-1 xrn-2
cul-4 let-52

Identifier: WBPhenotype:0000752
Parent terms: is a larval development variant
Child terms with annotated genes: L2 arrest (27)
